Gene set: DG(18:3(6Z,9Z,12Z)/18:4(6Z,9Z,12Z,15Z)/0:0)
Species: Homo sapiens
Database: Harmonizome dataset HMDB Metabolites of Enzymes
Link: http://www.hmdb.ca/metabolites/HMDB07280
Set type: metabolite
Association: protein-metabolite associations by manual literature curation
Measurement: association by literature curation

Genes (120):
- PLPP3 (phospholipid phosphatase 3)
- PLCD1 (phospholipase C delta 1)
- UNC13B (unc-13 homolog B)
- CDC42BPA (CDC42 binding protein kinase alpha)
- PGS1 (phosphatidylglycerophosphate synthase 1)
- RASSF5 (Ras association domain family member 5)
- UNC13A (unc-13 homolog A)
- PITPNM1 (phosphatidylinositol transfer protein membrane associated 1)
- RAPGEF2 (Rap guanine nucleotide exchange factor 2)
- DGKQ (diacylglycerol kinase theta)
- CDC42BPB (CDC42 binding protein kinase beta)
- MOGAT1 (monoacylglycerol O-acyltransferase 1)
- MYO9A (myosin IXA)
- DEF8 (differentially expressed in FDCP 8 homolog)
- VAV2 (vav guanine nucleotide exchange factor 2)
- DGKI (diacylglycerol kinase iota)
- PNPLA4 (patatin like domain 4, phospholipase and triacylglycerol lipase)
- PRKD1 (protein kinase D1)
- ROCK2 (Rho associated coiled-coil containing protein kinase 2)
- CEL (carboxyl ester lipase)
- CDS2 (CDP-diacylglycerol synthase 2)
- KSR2 (kinase suppressor of ras 2)
- KSR1 (kinase suppressor of ras 1)
- ROCK1 (Rho associated coiled-coil containing protein kinase 1)
- PLCB4 (phospholipase C beta 4)
- CHN1 (chimerin 1)
- PRKCZ (protein kinase C zeta)
- TRPC7 (transient receptor potential cation channel subfamily C member 7)
- DGAT2L6 (diacylglycerol O-acyltransferase 2 like 6)
- TRPC6 (transient receptor potential cation channel subfamily C member 6)
- DGKZ (diacylglycerol kinase zeta)
- PLCD3 (phospholipase C delta 3)
- DGAT2 (diacylglycerol O-acyltransferase 2)
- RASGRP4 (RAS guanyl releasing protein 4)
- PNLIP (pancreatic lipase)
- PCYT1A (phosphate cytidylyltransferase 1A, choline)
- PLPP1 (phospholipid phosphatase 1)
- ARHGEF28 (Rho guanine nucleotide exchange factor 28)
- PLEKHM3 (pleckstrin homology domain containing M3)
- LIPF (lipase F, gastric type)
- PLCD4 (phospholipase C delta 4)
- PLCE1 (phospholipase C epsilon 1)
- PRKCD (protein kinase C delta)
- LIPG (lipase G, endothelial type)
- CHPT1 (choline phosphotransferase 1)
- ARHGEF2 (Rho/Rac guanine nucleotide exchange factor 2)
- PLCH1 (phospholipase C eta 1)
- DGAT1 (diacylglycerol O-acyltransferase 1)
- STAC (SH3 and cysteine rich domain)
- CDS1 (CDP-diacylglycerol synthase 1)
- PRKCE (protein kinase C epsilon)
- PDZD8 (PDZ domain containing 8)
- ARHGAP45 (Rho GTPase activating protein 45)
- UNC13C (unc-13 homolog C)
- DAGLB (diacylglycerol lipase beta)
- PRKCA (protein kinase C alpha)
- PLCG2 (phospholipase C gamma 2)
- RAF1 (Raf-1 proto-oncogene, serine/threonine kinase)
- ARAF (A-Raf proto-oncogene, serine/threonine kinase)
- LPL (lipoprotein lipase)
- CHN2 (chimerin 2)
- LIPE (lipase E, hormone sensitive type)
- PLCG1 (phospholipase C gamma 1)
- SNTG1 (syntrophin gamma 1)
- SGMS1 (sphingomyelin synthase 1)
- AWAT1 (acyl-CoA wax alcohol acyltransferase 1)
- SGMS2 (sphingomyelin synthase 2)
- VAV3 (vav guanine nucleotide exchange factor 3)
- DGKD (diacylglycerol kinase delta)
- AKAP13 (A-kinase anchoring protein 13)
- DGKH (diacylglycerol kinase eta)
- LIPC (lipase C, hepatic type)
- PNLIPRP2 (pancreatic lipase related protein 2 (gene/pseudogene))
- ARHGAP29 (Rho GTPase activating protein 29)
- RASGRP3 (RAS guanyl releasing protein 3)
- PRKCG (protein kinase C gamma)
- STAC2 (SH3 and cysteine rich domain 2)
- PRKCI (protein kinase C iota)
- PNLIPRP1 (pancreatic lipase related protein 1)
- BRAF (B-Raf proto-oncogene, serine/threonine kinase)
- PRKD2 (protein kinase D2)
- PRKCB (protein kinase C beta)
- AGK (acylglycerol kinase)
- MOGAT3 (monoacylglycerol O-acyltransferase 3)
- PLPP2 (phospholipid phosphatase 2)
- RACGAP1 (Rac GTPase activating protein 1)
- GAL3ST1 (galactose-3-O-sulfotransferase 1)
- CDC42BPG (CDC42 binding protein kinase gamma)
- PLEKHM1 (pleckstrin homology and RUN domain containing M1)
- TNS2 (tensin 2)
- DAGLA (diacylglycerol lipase alpha)
- PRKCQ (protein kinase C theta)
- MYO9B (myosin IXB)
- PLCH2 (phospholipase C eta 2)
- RASSF1 (Ras association domain family member 1)
- PLEKHM1P1 (pleckstrin homology and RUN domain containing M1 pseudogene 1)
- DGKE (diacylglycerol kinase epsilon)
- PRKCH (protein kinase C eta)
- GMIP (GEM interacting protein)
- DGKG (diacylglycerol kinase gamma)
- PLCB3 (phospholipase C beta 3)
- DGKK (diacylglycerol kinase kappa)
- AWAT2 (acyl-CoA wax alcohol acyltransferase 2)
- PNPLA3 (patatin like domain 3, 1-acylglycerol-3-phosphate O-acyltransferase)
- RASGRP2 (RAS guanyl releasing protein 2)
- PNPLA2 (patatin like domain 2, triacylglycerol lipase)
- VAV1 (vav guanine nucleotide exchange factor 1)
- PRKD3 (protein kinase D3)
- RASGRP1 (RAS guanyl releasing protein 1)
- CIT (citron rho-interacting serine/threonine kinase)
- PLCB2 (phospholipase C beta 2)
- CDIPT (CDP-diacylglycerol--inositol 3-phosphatidyltransferase)
- DGKB (diacylglycerol kinase beta)
- PLCB1 (phospholipase C beta 1)
- DGKA (diacylglycerol kinase alpha)
- PLCZ1 (phospholipase C zeta 1)
- PNLIPRP3 (pancreatic lipase related protein 3)
- MOGAT2 (monoacylglycerol O-acyltransferase 2)
- STAC3 (SH3 and cysteine rich domain 3)
- TRPC3 (transient receptor potential cation channel subfamily C member 3)
